Gene set: Vulval Varices
Species: Homo sapiens
Database: Enrichr library GeDiPNet 2023
Set type: genes associated with a disease
Resource: http://gedipnet.bicnirrh.res.in/

Genes (45):
ARVCF, CASZ1, CLCNKB, CNGB3, COL3A1, COMT, DPT, EBF1, EPHB4, FIBP, FLT4, FOXC2, G6PC3, GJC2, GLG1, GP1BB, HDAC7, HIRA, HLA-A, JMJD1C, KCNN3, KIF5A, LBH, LINC01152, LINC02549,
MGP, NFATC2, NOTCH3, PIEZO1, PIK3CA, PRKAR1B, RASA1, ROCR, RREB1, SEC24C, SLC12A2, SLC12A3, SLC29A3, SMAD3, TBX1, TIMP1, TNC, UFD1, VEGFC, VHL
